Organism: Homo sapiens
Source: miEAA, NPInter mature

microRNAs (76):
hsa-miR-30b-3p, hsa-miR-373-3p, hsa-miR-550a-3p, hsa-miR-302a-3p, hsa-miR-33a-3p, hsa-miR-93-3p, hsa-miR-3158-3p, hsa-miR-374a-3p, hsa-miR-374b-3p, hsa-miR-224-3p, hsa-miR-4273, hsa-miR-4290, hsa-miR-429, hsa-miR-1287-5p, hsa-miR-18a-3p, hsa-miR-346, hsa-miR-650, hsa-miR-193a-3p, hsa-miR-494-3p, hsa-miR-144-3p, hsa-miR-450b-3p, hsa-miR-1231, hsa-miR-372-3p, hsa-miR-518a-3p, hsa-miR-200a-3p,
hsa-miR-186-3p, hsa-miR-4257, hsa-miR-551b-3p, hsa-miR-520b-3p, hsa-miR-3154, hsa-miR-582-3p, hsa-miR-4263, hsa-miR-20a-3p, hsa-miR-541-3p, hsa-miR-1261, hsa-miR-520d-3p, hsa-miR-17-3p, hsa-miR-520e-3p, hsa-miR-526b-3p, hsa-miR-302e, hsa-miR-409-3p, hsa-miR-520a-3p, hsa-miR-146a-3p, hsa-miR-1182, hsa-miR-656-3p, hsa-miR-203a-3p, hsa-miR-302c-3p, hsa-miR-520g-3p, hsa-miR-520h, hsa-miR-302b-3p,
hsa-miR-20b-3p, hsa-miR-654-3p, hsa-miR-302d-3p, hsa-miR-544a, hsa-miR-598-3p, hsa-miR-527, hsa-miR-600, hsa-miR-369-3p, hsa-miR-106b-3p, hsa-miR-1827, hsa-miR-4288, hsa-miR-1243, hsa-miR-192-3p, hsa-miR-519d-3p, hsa-miR-632, hsa-miR-183-3p, hsa-miR-1266-5p, hsa-miR-1248, hsa-miR-106a-3p, hsa-miR-765, hsa-miR-622, hsa-miR-200c-3p, hsa-miR-200b-3p, hsa-miR-374c-5p, hsa-miR-520c-3p,
hsa-miR-655-3p

microRNA set: RIF1
